# Decreased circulating alpha-mannosidase activity

Organism: Homo sapiens
Source: Human Phenotype Ontology gene annotations

Concentration or activity of alpha mannosidase below the lower limit of normal in the blood circulation.

Genes with this phenotype in their diseases (1):
- MAN2B1 (mannosidase alpha class 2B member 1): alpha-mannosidosis (OMIM:248500, 20/20)

Identifier: HP:0034712
Parent terms: is a Abnormal circulating alpha mannosidase activity
